onychodystrophy, osteodystrophy, impaired intellectual development, and seizures syndrome
Homo sapiens, GenCC gene-disease validity submissions

Identifier: MONDO:0859161

Genes (1):
- PIGF (phosphatidylinositol glycan anchor biosynthesis class F): limited (autosomal recessive, Labcorp Genetics (formerly Invitae)) PMID:33386993; limited (autosomal recessive, PanelApp Australia) PMID:33386993
